# negative regulation of leukocyte migration (GO:0002686)

Organism: Mus musculus
Source: miEAA, GO Annotations indirect mature

microRNAs (18):
mmu-miR-103-3p, mmu-miR-128-3p, mmu-miR-137-3p, mmu-miR-149-5p, mmu-miR-15a-5p, mmu-miR-17-5p, mmu-miR-223-3p, mmu-miR-24-3p, mmu-miR-301b-3p, mmu-miR-331-5p, mmu-miR-34b-5p, mmu-miR-425-5p, mmu-miR-487b-3p, mmu-miR-5098, mmu-miR-541-5p, mmu-miR-615-5p, mmu-miR-758-3p, mmu-miR-9-5p
